'de novo' UMP biosynthetic process
Macaca mulatta, Gene Ontology annotations

The chemical reactions and pathways resulting in the formation of UMP, uridine monophosphate, starting with the synthesis of (S)-dihydroorotate from bicarbonate; UMP biosynthesis may either occur via reduction by quinone, NAD+ or oxygen.

Identifier: GO:0044205
Synonyms: 'de novo' UMP biosynthesis
Parent terms: is a UMP biosynthetic process
Aspect: biological process
Evidence codes: IEA electronic annotation

Genes annotated directly: involved in, IEA (4):
- HP (haptoglobin)
- UMPS (uridine monophosphate synthetase)
- CAD (carbamoyl-phosphate synthetase 2, aspartate transcarbamylase, and dihydroorotase)
- DHODH (dihydroorotate dehydrogenase (quinone))
